# rixosome complex

Organism: Bos taurus
Source: Gene Ontology annotations
Aspect: cellular component
Evidence codes: IBA biological aspect of ancestor; IEA electronic annotation

A conserved RNA endonuclease complex required for spreading and epigenetic inheritance of heterochromatin. The rixosome contains six unique subunits: three structural subunits (Crb3, Rix1, and Ipi1) which form the core of the complex, and three catalytic subunits (the endonuclease Las1, the polynucleotide kinase Grc3, and the AAA-type ATPase Mdn1), which are involved in the processing of ribosomal RNA precursors. All subunits are essential for viability and are conserved from yeast to mammals, including humans.

Genes annotated directly (3):
- LAS1L (LAS1 like ribosome biogenesis factor): part of, IEA
- MDN1 (midasin AAA ATPase 1): part of, IEA
- WDR18 (WD repeat domain 18): part of, IBA

Identifier: GO:0120330
Parent terms: is a endoribonuclease complex
